Phenotype: small trigeminal motor nucleus
Species: Mus musculus
Database: Mouse Genome Informatics, Mammalian Phenotype annotations of single-gene genotypes
Description: reduced size of the group of motor neurons innervating the muscles of mastication
Identifier: MP:0000912
Synonyms: decreased trigeminal motor nucleus size; small motor nucleus, trigeminal
Parent terms: is a abnormal trigeminal motor nucleus morphology

Genes whose perturbation gives this phenotype (1):
- Cntfr (ciliary neurotrophic factor receptor): Cntfr<tm1Gdy>/Cntfr<tm1Gdy> PMID:7585948
